microRNA set: KLK12
Species: Homo sapiens
Database: miEAA, miRTarBase mature

microRNAs (1):
- hsa-miR-1-3p
